negative regulation of developmental process
Arabidopsis thaliana, Gene Ontology annotations

Any process that stops, prevents or reduces the rate or extent of development, the biological process whose specific outcome is the progression of an organism over time from an initial condition (e.g. a zygote, or a young adult) to a later condition (e.g. a multicellular animal or an aged adult).

Identifier: GO:0051093
Synonyms: down regulation of developmental process; down-regulation of developmental process; downregulation of developmental process
Parent terms: is a negative regulation of biological process; is a regulation of developmental process
Regulates: negatively regulates developmental process
Child terms with annotated genes: negative regulation of cell differentiation (15); negative regulation of embryonic development (1); negative regulation of post-embryonic development (122); negative regulation of developmental growth (19); negative regulation of floral organ abscission (5); negative regulation of leaf senescence (21); negative regulation of seed dormancy process (2); negative regulation of shoot apical meristem development (1); negative regulation of stem cell population maintenance (1); negative regulation of endosperm development (1); negative regulation of leaf development (2); negative regulation of seed maturation (2)
Aspect: biological process
Evidence codes: IEA electronic annotation

Genes annotated directly (2):
- JMJ14 (JUMONJI 14): involved in, IEA
- PKDM7D (Transcription factor jumonji (jmj) family protein / zinc finger (C5HC2 type) family protein): involved in, IEA

Further genes annotated to more specific terms (177):
MAX2, EXO70B1, EPF2, NAC089, FLC, HDA9, DA1, AT4G20350, VIP1, CRY1, AT1G55660, AT5G52140, BBX18, LATE, AT4G04260, WRKY54, ELF6, AT2G34140, PIL5, HDG12, AT1G18740, AT5G54350, EDR2, SHW1, MAF5,
TIL1, VIP4, HDG4, MET1, CGA1, NAC042, AT4G35160, STH, COP8, NIK1, ADAP, MYB30, AT4G00315, GPRI1, AGL31, PAS2, SOBIR1, CHAL, AT5G62620, CST, SPA1, PP2-A13, OASA1, HUA2, COL9,
VIP3, TFIIS, SKP2B, HSP81-2, TAP46, AT5G66815, AT2G03500, TFL1, ATSBT5.2, FHY3, AT4G33780, AT5G54360, ABCG25, PCAP1, AGL15, IAA8, EMF1, IAA9, BCA4, AT1G66810, AT4G37295, ATX1, CUL4, FIE, AT1G69570,
GAI, BBX19, AT5G27880, ELF7, MAF1, SVP, ULT1, AT5G54340, AT4G17810, PTL, RGL2, SEC, SGT1B, HDG2, PUCHI, HDG1, APG7, SUF4, AT3G47180, CPR5, AGL18, BBX10, AT5G52155, SPT, MYB118,
SAMBA, HSC70-1, AT5G60800, MAF3, MYB11, RAV1, AT2G28090, ABI5, PEP, AT5G52150, ARP6, ATC, RID3, MAF4, EFS, PDF2, ZFP2, AT5G02760, IDD16, EMF2, MYB93, ELF9, ABCG40, BBX28, UNE10,
FAR1, FYPP3, TFL2, TCP20, AT2G41800, AT1G22190, FRI, EPF1, AT5G46910, SOM, ELF8, AT1G71450, ZFP8, SMP2, NUA, NSI, DNF, GNC, AT2G23070, PUM9, PME3, ABCG30, CA1, GLK2, WRKY70,
MCT1, VIP5, VCL1, HB-7, DSEL, ARIA, ATB' GAMMA, HEN4, EBS, BB, AT3G58770, ABCG31, AT3G02480, HST, PIN6, AG, RGA1, SIZ1, AT5G22070, MMP, HAI2, WRKY14, GL2, MYB56, TCP9,
AT1G36060, AT3G23090
